Organism: Mus musculus (genes given as human orthologs)
Source: Harmonizome dataset MPO Gene-Phenotype Associations
Set type: phenotype
Association: gene-phenotype associations from phenotyping studies of knockout mice
Measurement: association by various assays depending on phenotype

Genes (70):
ABCA4, AGTPBP1, AHI1, AIPL1, APOE, ATOH7, ATP1B2, ATP8A2, BBS12, C1QTNF5, CABP4, CCDC66, CEP290, CHM, CLCN2, CLCN7, CLN8, CRB1, CRX, CX3CR1, DNAJC5, E2F1, ELOVL4, FKRP, FOS,
FSCN2, GNAT1, GUCA1A, LARGE1, LGR4, LRAT, LRP5, MAB21L1, MERTK, MFRP, NAGLU, NPHP1, NPHP4, NR2E1, NXNL1, OAT, OPA3, OTX2, PDE6A, PDE6B, PFDN5, POMGNT1, POU4F2, PRPH2, RBP3,
RD3, RDH13, RHO, ROM1, RP1, RP1L1, RPE65, RPGR, RPGRIP1, RRAS2, SAXO6, SEMA4A, SLC4A7, TSPAN12, TUB, TULP1, UCHL3, UNC119, VLDLR, WHRN

Gene list: abnormal retinal outer nuclear layer thickness
anomaly in the thickness of the retinal layer that contains the nuclei and cell bodies of rods and cones (Mammalian Phenotype Ontology, MP_0011997)
Link: http://www.informatics.jax.org/searches/Phat.cgi?id=MP:0011997
